Organism: Saccharomyces cerevisiae S288C
Source: Gene Ontology annotations
Aspect: molecular function
Evidence codes: IPI physical interaction

Genes annotated directly (2):
- NUP2 (nucleoporin NUP2): enables, IPI with SRP1 PMID:12065587
- KAP95 (karyopherin beta): enables, IPI with SRP1 PMID:12065587

GO term: importin-alpha family protein binding
Binding to a member of the importin-alpha family.
Identifier: GO:0061676
Parent terms: is a protein binding
